# isosorbide mononitrate

Organism: Homo sapiens
Source: DrugCentral

Targets (5):
- GUCY1A1 (guanylate cyclase 1 soluble subunit alpha 1): activator; mechanism of action; enzyme
- GUCY1A2 (guanylate cyclase 1 soluble subunit alpha 2): activator; mechanism of action; enzyme
- GUCY1B1 (guanylate cyclase 1 soluble subunit beta 1): activator; mechanism of action; enzyme
- GUCY1B2 (guanylate cyclase 1 soluble subunit beta 2 (pseudogene)): activator; mechanism of action; enzyme
- NPR1 (natriuretic peptide receptor 1): enzyme
